oxytocin receptor binding
Rattus norvegicus, Gene Ontology annotations

Binding to an oxytocin receptor.

Identifier: GO:0031855
Parent terms: is a G protein-coupled receptor binding
Aspect: molecular function
Evidence codes: IBA biological aspect of ancestor; IDA direct assay

Genes annotated directly (1):
- Oxt (oxytocin/neurophysin I prepropeptide): enables, IDA PMID:15821089; IDA PMID:19560475; IBA
